PID1 (Homo sapiens): relations recorded in curated interaction databases

PID1 interacts with ADAMTSL4 (IntAct/BioGRID) [PMID 25416956]; BANP (IntAct/BioGRID) [PMID 25416956]; CBY2 (IntAct/BioGRID) [PMID 25416956]; CCDC33 (BioGRID) [PMID 25416956]; CIT (BioGRID) [PMID 31586073]; CPSF7 (IntAct/BioGRID) [PMID 32296183]; CRX (IntAct/BioGRID) [PMID 25416956]; CUBN (BioGRID/HPRD) [PMID 17124247]; DNAAF6 (IntAct/BioGRID) [PMID 32296183]; EGFR (BioGRID) [PMID 28065597]; GOLGA2 (IntAct/BioGRID) [PMID 25416956]; GOPC (IntAct/BioGRID) [PMID 25416956]; KRTAP10-1 (BioGRID) [PMID 25416956]; LRP1 (BioGRID/HPRD) [PMID 17124247, 20205790]; LRP4 (BioGRID) [PMID 20205790]; LRPAP1 (BioGRID) [PMID 33961781]; MDFI (IntAct/BioGRID) [PMID 25416956]; NME1 (IntAct/BioGRID) [PMID 25416956]; NOTCH2NLA (IntAct/BioGRID) [PMID 25416956]; OVOL2 (BioGRID) [PMID 35896951]; PRC1 (BioGRID) [PMID 31586073]; RIPK4 (BioGRID) [PMID 33961781]; SCRN3 (BioGRID) [PMID 33961781]; THAP1 (IntAct/BioGRID) [PMID 25416956]; TRIM25 (BioGRID) [PMID 29117863].